Gene list: fn3
Species: Caenorhabditis elegans
Database: WormEnrichr library Pfam Domains 2019
Set type: genes whose proteins contain a domain or belong to a family

Genes (15):
- dep-1 (Receptor-type tyrosine-protein phosphatase dep-1)
- dig-1 (Mesocentin)
- igdb-1 (Ig-like and fibronectin type-III domain-containing protein 1)
- igdb-2 (Ig-like and fibronectin type-III domain-containing protein 2)
- jac-1 (Fibronectin type-III domain-containing protein;Juxtamembrane domain-associated catenin)
- ptp-3 (Tyrosine-protein phosphatase Lar-like;protein-tyrosine-phosphatase)
- ptrg-1 (Tyrosine-protein phosphatase 4)
- rig-4 (Protein sidekick homolog)
- rig-6 (Contactin rig-6)
- sax-3 (Protein sax-3)
- syg-2 (Nephrin;Synaptogenesis protein syg-2)
- ttn-1 (Ig-like domain-containing protein;Titin;Titin homolog)
- unc-22 (Twitchin;non-specific serine/threonine protein kinase)
- unc-89 (Muscle M-line assembly protein unc-89)
- vab-1 (Ephrin receptor 1)
